# protein lysine deacetylase activity

Organism: Candida albicans SC5314
Source: Gene Ontology annotations
Aspect: molecular function
Evidence codes: IEA electronic annotation

Catalysis of the reaction: Removal of an acetyl group from a lysine residue in a protein.

Genes annotated directly (2):
- HST2 (histone deacetylase): enables, IEA
- RPD31 (histone deacetylase): enables, IEA

Further genes annotated to more specific terms (9):
HST1 CAALFM_C102740CA RPD3 HDA1 HOS2 HOS1 HOS3 SIR2 HST3

Identifier: GO:0033558
Synonyms: protein deacetylase activity
Parent terms: is a deacetylase activity; is a catalytic activity, acting on a protein
Child terms with annotated genes: histone deacetylase activity (11); tubulin deacetylase activity (1)
